Organism: Mus musculus
Source: Mouse Genome Informatics, Mammalian Phenotype annotations of single-gene genotypes (part 1 of 2)

Genes whose perturbation gives this phenotype (581):
- 3425401B19Rik: 3425401B19Rik<em2(IMPC)Ccpcz>/3425401B19Rik<em2(IMPC)Ccpcz>
- 4930447C04Rik: 4930447C04Rik<em1(IMPC)Bay>/4930447C04Rik<em1(IMPC)Bay>
- Aak1 (AP2 associated kinase 1): Aak1<tm1b(EUCOMM)Hmgu>/Aak1<tm1b(EUCOMM)Hmgu>
- Aasdhppt: Aasdhppt<tm1.1(KOMP)Vlcg>/Aasdhppt<+>
- Abca2: Abca2<em1(IMPC)J>/Abca2<em1(IMPC)J>
- Abcd3: Abcd3<em1(IMPC)J>/Abcd3<em1(IMPC)J>
- Abi3bp (ABI family member 3 binding protein): Abi3bp<tm1e.1(KOMP)Mbp>/Abi3bp<tm1e.1(KOMP)Mbp>
- Ablim2: Ablim2<em1(IMPC)J>/Ablim2<em1(IMPC)J>
- Ache: Ache<tm4Pata>/Ache<tm4Pata> PMID:16289062; Ache<tm4Pata>/Ache<tm4Pata> PMID:19357277
- Ackr3: Ackr3<tm2b(EUCOMM)Wtsi>/Ackr3<+>
- Acod1: Acod1<em1(IMPC)J>/Acod1<em1(IMPC)J>
- Acot2: Acot2<em1(IMPC)J>/Acot2<em1(IMPC)J>
- Acox1: Acox1<em1(IMPC)Bay>/Acox1<em1(IMPC)Bay>
- Acta1: Acta1<tm1Hrd>/Acta1<+> PMID:22067542
- Actmap (actin maturation protease): Actmap<em1Nki>/Actmap<em1Nki> PMID:36173861
- Acy1: Acy1<em1(IMPC)J>/Acy1<em1(IMPC)J>
- Adamtsl4: Adamtsl4<em1(IMPC)J>/Adamtsl4<em1(IMPC)J>
- Adck2: Adck2<tm1(KOMP)Vlcg>/Adck2<+> PMID:31480808
- Adipor2: Adipor2<tm1b(EUCOMM)Hmgu>/Adipor2<tm1b(EUCOMM)Hmgu>
- Aff3: Aff3<tm1a(EUCOMM)Wtsi>/Aff3<tm1a(EUCOMM)Wtsi>
- Afmid: Afmid<em1Llp>/Afmid<em1Llp>
- Agl: Agl<tm1a(EUCOMM)Wtsi>/Agl<tm1a(EUCOMM)Wtsi> PMID:24613482
- Ak3 (adenylate kinase 3): Ak3<em1(IMPC)J>/Ak3<em1(IMPC)J>
- Alad: Alad<em1(IMPC)Tcp>/Alad<+>
- Alg11: Alg11<tm1.1(KOMP)Vlcg>/Alg11<+>
- Alkal2: Alkal2<em1(IMPC)J>/Alkal2<+>
- Anapc5: Anapc5<em1(IMPC)Bay>/Anapc5<+>
- Ank: Ank<ank>/Ank<ank> PMID:19257826; Ank<tm1.1Ejr>/Ank<tm1.1Ejr> PMID:19257826
- Ank3: Ank3<em1(IMPC)Bay>/Ank3<+>
- Ankrd10: Ankrd10<tm2b(EUCOMM)Hmgu>/Ankrd10<+>
- Ankrd52: Ankrd52<em1(IMPC)J>/Ankrd52<+>
- Ap2a1: Ap2a1<em1(IMPC)J>/Ap2a1<+>
- Ap2b1: Ap2b1<em1(IMPC)J>/Ap2b1<+>
- Ap4e1: Ap4e1<tm1b(KOMP)Wtsi>/Ap4e1<tm1b(KOMP)Wtsi>
- Aph1c: Aph1c<tm1b(KOMP)Wtsi>/Aph1c<tm1b(KOMP)Wtsi>
- Apmap: Apmap<em1(IMPC)J>/Apmap<em1(IMPC)J>
- App: App<tm1Dbo>/App<tm1Dbo> PMID:7758106; App<tm1Cwe>/App<tm1Cwe> PMID:17634375; App<tm1Somm>/App<tm1Somm> PMID:17884188; 2 more
- Aqp1: Aqp1<tm1b(EUCOMM)Wtsi>/Aqp1<tm1b(EUCOMM)Wtsi>
- Ar: Ar<tm4(AR)Dmr>/Y PMID:16981011; Ar<tm4(AR)Dmr>/Ar<+> PMID:16981011
- Arhgap26: Arhgap26<Gt(OST135790)Lex>/Arhgap26<Gt(OST135790)Lex> PMID:25019370
- Arid1b: Arid1b<em1Hzhu>/Arid1b<+> PMID:28695822; Arid1b<em1Iha>/Arid1b<+> PMID:28867767
- Art1: Art1<tm1b(EUCOMM)Wtsi>/Art1<tm1b(EUCOMM)Wtsi>
- Asb7: Asb7<em1(IMPC)Ccpcz>/Asb7<em1(IMPC)Ccpcz>
- Asnsd1: Asnsd1<Gt(OST460318)Lex>/Asnsd1<Gt(OST460318)Lex> PMID:32638637
- Aspa: Aspa<tm1b(EUCOMM)Wtsi>/Aspa<tm1b(EUCOMM)Wtsi>
- Atp5po (ATP synthase peripheral stalk subunit OSCP): Atp5po<tm1.1(KOMP)Vlcg>/Atp5po<+>
- Atp8b1: Atp8b1<em1(IMPC)Tcp>/Atp8b1<em1(IMPC)Tcp>
- Atp9a: Atp9a<em1Bcgen>/Atp9a<em1Bcgen> PMID:36604604
- Atrn: Atrn<tm1.1(KOMP)Vlcg>/Atrn<tm1.1(KOMP)Vlcg>
- AU040320: AU040320<em1(IMPC)J>/AU040320<em1(IMPC)J>
- Avpr1a: Avpr1a<em1(IMPC)J>/Avpr1a<em1(IMPC)J>
- Bace1: Bace1<tm1Pcw>/Bace1<tm1Pcw> PMID:17099708
- Baiap2l2: Baiap2l2<tm1a(EUCOMM)Hmgu>/Baiap2l2<tm1a(EUCOMM)Hmgu>
- Bbs4: Bbs4<tm1Vcs>/Bbs4<tm1Vcs> PMID:15539463
- Bbs5: Bbs5<tm1b(EUCOMM)Wtsi>/Bbs5<tm1b(EUCOMM)Wtsi>
- Bclaf1: Bclaf1<tm1b(EUCOMM)Wtsi>/Bclaf1<+>
- Bcorl1: Bcorl1<em1(IMPC)Tcp>/Y; Bcorl1<em1(IMPC)Tcp>/Bcorl1<em1(IMPC)Tcp>
- Bicd1: Bicd1<tm1.1(KOMP)Wtsi>/Bicd1<tm1.1(KOMP)Wtsi>
- Bmpr1b: Bmpr1b<em1(IMPC)Mbp>/Bmpr1b<em1(IMPC)Mbp>
- Borcs7: Borcs7<Q87X>/Borcs7<Q87X> PMID:30067980
- Brip1: Brip1<em1(IMPC)J>/Brip1<em1(IMPC)J>
- Btbd9: Btbd9<tm1b(EUCOMM)Wtsi>/Btbd9<tm1b(EUCOMM)Wtsi>
- Bub1b: Bub1b<tm1Jvd>/Bub1b<tm3.1Jvd> PMID:31738183; Bub1b<tm1Jvd>/Bub1b<tm1Jvd> PMID:31738183
- C1qc (complement component 1, q subcomponent, C chain): C1qc<em1(IMPC)J>/C1qc<em1(IMPC)J>
- C1ql4: C1ql4<tm1Lex>/C1ql4<tm1Lex> PMID:35579659
- Ca4: Car4<tm1b(EUCOMM)Wtsi>/Car4<+>
- Cabp2: Cabp2<em1(IMPC)J>/Cabp2<em1(IMPC)J>
- Cachd1: Cachd1<em1(IMPC)J>/Cachd1<+>
- Cacna1a: Cacna1a<Wb>/Cacna1a<Wb> PMID:17376154; Cacna1a<tg-la>/Cacna1a<Wb> PMID:17376154; Cacna1a<tm1Lory>/Cacna1a<+> PMID:28688851
- Cacna1b: Cacna1b<tm1b(KOMP)Wtsi>/Cacna1b<tm1b(KOMP)Wtsi>
- Cacna1s: Cacna1s<tm1.1Cann>/Cacna1s<+> PMID:23187123; Cacna1s<tm1.1Arte>/Cacna1s<tm1.1Arte> PMID:26965373
- Cacng7: Cacng7<em1(IMPC)Bay>/Cacng7<em1(IMPC)Bay>
- Camk2b: Camk2b<tm1.1Ics>/Camk2b<tm1.1Ics> PMID:25127391
- Camkmt: Camkmt<tm1Rpav>/Camkmt<tm1Rpav> PMID:26247364
- Cap2: Cap2<tm1a(EUCOMM)Wtsi>/Cap2<tm1a(EUCOMM)Wtsi> PMID:26616005
- Casq1: Casq1<tm1b(EUCOMM)Wtsi>/Casq1<tm1b(EUCOMM)Wtsi>
- Catsperz: Catsperz<tm1.1(KOMP)Vlcg>/Catsperz<tm1.1(KOMP)Vlcg>
- Cav1 (caveolin 1, caveolae protein): Cav1<tm1Mls>/Cav1<tm1Mls> PMID:16750274; Cav1<em2(IMPC)Ics>/Cav1<em2(IMPC)Ics>
- Cbarp: Cbarp<tm1.1Yamo>/Cbarp<tm1.1Yamo> PMID:26136667
- Ccdc107: Ccdc107<em1(IMPC)J>/Ccdc107<em1(IMPC)J>
- Ccdc92: Ccdc92<tm1b(KOMP)Mbp>/Ccdc92<tm1b(KOMP)Mbp>
- Cd2ap: Cd2ap<em1(IMPC)Bay>/Cd2ap<em1(IMPC)Bay>
- Cd55: Cd55<tm1Song>/Cd55<tm1Song> PMID:17034582
- Cd59a: Cd59a<tm1Bpm>/Cd59a<tm1Bpm> PMID:17034582
- Cd86: Cd86<tm1Shr>/Cd86<tm1Shr> PMID:19050296
- Cdh11: Cdh11<em1(IMPC)Mbp>/Cdh11<em1(IMPC)Mbp>
- Cdh13: Cdh13<tm1b(EUCOMM)Hmgu>/Cdh13<tm1b(EUCOMM)Hmgu>
- Cdh9: Cdh9<tm1b(KOMP)Wtsi>/Cdh9<tm1b(KOMP)Wtsi>
- Cdkn3: Cdkn3<em1(IMPC)J>/Cdkn3<em1(IMPC)J>
- Cep128 (centrosomal protein 128): Cep128<em1(IMPC)Kmpc>/Cep128<em1(IMPC)Kmpc>
- Cep350: Cep350<em1(IMPC)J>/Cep350<em1(IMPC)J>
- Cfap276: Cfap276<em1Fuxi>/Cfap276<em1Fuxi> PMID:31199454; Cfap276<em1Fuxi>/Cfap276<+> PMID:31199454; Cfap276<em2.1Fuxi>/Cfap276<+> PMID:32592472; 1 more
- Cgas: Cgas<tm1a(EUCOMM)Hmgu>/Cgas<tm1a(EUCOMM)Hmgu>
- Chchd10: Chchd10<em8Lutzy>/Chchd10<em8Lutzy> PMID:30877432; Chchd10<em8Lutzy>/Chchd10<+> PMID:30877432; Chchd10<em3Dpn>/Chchd10<em3Dpn> PMID:35700042
- Chd7: Chd7<Whi>/Chd7<+> PMID:36232804; Chd7<tm2a(EUCOMM)Wtsi>/Chd7<+> PMID:36232804
- Chic1: Chic1<em1(IMPC)Tcp>/Chic1<em1(IMPC)Tcp>
- Chrne: Chrne<tm1Vwi>/Chrne<tm1Vwi> PMID:8917583; Chrne<tm2Vwi>/Chrne<tm2Vwi> PMID:22178625
- Chsy1: Chsy1<em1(IMPC)Mbp>/Chsy1<em1(IMPC)Mbp>
- Chsy3: Chsy3<em2(IMPC)Mbp>/Chsy3<em2(IMPC)Mbp>
- cl: cl/cl
- Clcn1: Clcn1<em1(IMPC)Mbp>/Clcn1<em1(IMPC)Mbp>
- Cldn13: Cldn13<em1(IMPC)J>/Cldn13<em1(IMPC)J>
- Clec3b: Clec3b<tm1b(KOMP)Wtsi>/Clec3b<tm1b(KOMP)Wtsi>
- Clp1: Clp1<em1Slac>/Clp1<em1Slac> PMID:34548404; Clp1<em1Slac>/Clp1<em2Slac> PMID:34548404
- Clptm1l: Clptm1l<em1(IMPC)J>/Clptm1l<em1(IMPC)J>
- Cm: Cm/+ PMID:8612329
- Cntf: Cntf<tm1Mpin>/Cntf<tm1Mpin> PMID:8361533
- Col12a1: Col12a1<tm1Debi>/Col12a1<tm1Debi> PMID:24334604
- Col16a1: Col16a1<em1(IMPC)J>/Col16a1<em1(IMPC)J>
- Col1a2: Col1a2<tm1b(EUCOMM)Wtsi>/Col1a2<tm1b(EUCOMM)Wtsi>
- Col4a1: Col4a1<deltaex40>/Col4a1<+> PMID:21625620
- Col6a1: Col6a1<tm1Sngi>/Col6a1<tm1Sngi> PMID:28043812
- Col6a2: Col6a2<tm1.1(KOMP)Vlcg>/Col6a2<tm1.1(KOMP)Vlcg>
- Col6a3 (collagen, type VI, alpha 3): Col6a3<em1(IMPC)Tcp>/Col6a3<em1(IMPC)Tcp>; Col6a3<em1(IMPC)Kmpc>/Col6a3<em1(IMPC)Kmpc>
- Comp: Comp<tm1Mbri>/Comp<tm1Mbri> PMID:19808781
- Copb2: Copb2<em1(IMPC)Bay>/Copb2<+>
- Coq3: Coq3<em1(IMPC)J>/Coq3<+>
- Cox4i2: Cox4i2<tm1Hutt>/Cox4i2<tm1Hutt> PMID:22730437
- Cox6b2: Cox6b2<em1(IMPC)Bay>/Cox6b2<em1(IMPC)Bay>
- Cpe: Cpe<tm1Yplo>/Cpe<tm1Yplo> PMID:15358678; Cpe<tm1b(EUCOMM)Hmgu>/Cpe<tm1b(EUCOMM)Hmgu>
- Cpn1: Cpn1<tm1b(KOMP)Wtsi>/Cpn1<tm1b(KOMP)Wtsi>
- Crebbp: Crebbp<tm2Pkb>/Crebbp<tm2Pkb> PMID:26730956
- Crebzf: Crebzf<em1(IMPC)J>/Crebzf<em1(IMPC)J>
- Creg2: Creg2<em1(IMPC)J>/Creg2<em1(IMPC)J>
- Cryab: Cryab<tm1.1Ady>/Cryab<tm1.1Ady> PMID:21445271; Cryab<tm1.1Ady>/Cryab<+> PMID:21445271
- Cs: Cs<tm1.1(KOMP)Wtsi>/Cs<+>
- Csmd3: Csmd3<em1(IMPC)Mbp>/Csmd3<em1(IMPC)Mbp>
- Ctdsp1: Ctdsp1<tm1b(EUCOMM)Wtsi>/Ctdsp1<tm1b(EUCOMM)Wtsi>
- Ctf1: Ctf1<tm1Msd>/Ctf1<tm1Msd> PMID:11160399
- Cttnbp2nl: Cttnbp2nl<em1(IMPC)J>/Cttnbp2nl<em1(IMPC)J>
- Cxxc4: Cxxc4<em1(IMPC)J>/Cxxc4<em1(IMPC)J>
- Cyp17a1 (cytochrome P450, family 17, subfamily a, polypeptide 1): Cyp17a1<tm1b(EUCOMM)Wtsi>/Cyp17a1<tm1b(EUCOMM)Wtsi>
- Cyp27b1: Cyp27b1<tm1b(EUCOMM)Hmgu>/Cyp27b1<tm1b(EUCOMM)Hmgu>
- Dag1: Dag1<tm4.1Kcam>/Dag1<tm4.1Kcam> PMID:21388311
- Dbn1: Dbn1<tm1b(KOMP)Wtsi>/Dbn1<+>
- Dcx (doublecortin): Dcx<tm1Caw>/Dcx<+> PMID:12196578
- Des: Des<tm1.1Ccrs>/Des<tm1.1Ccrs> PMID:25394388
- Dgkk: Dgkk<em1(IMPC)Ics>/Y
- Dicer1: Dicer1<tm1b(EUCOMM)Wtsi>/Dicer1<+>
- Dlg4: Dlg4<tm2.1Grnt>/Dlg4<tm2.1Grnt> PMID:20952458; Dlg4<tm1e(EUCOMM)Wtsi>/Dlg4<tm1e(EUCOMM)Wtsi>
- Dmd: Dmd<mdx>/Dmd<mdx> PMID:26566673; Dmd<mdx>/Y PMID:21893021; Dmd<mdx-5Cv>/Y PMID:21893021; 5 more
- Dmp1: Dmp1<tm1.1(KOMP)Vlcg>/Dmp1<tm1.1(KOMP)Vlcg>
- Dnaja1 (DnaJ heat shock protein family (Hsp40) member A1): Dnaja1<tm1.1(KOMP)Vlcg>/Dnaja1<+>
- Dnajb4: Dnajb4<em2Sngi>/Dnajb4<em2Sngi> PMID:36512060
- Dnajc5: Dnajc5<tm1Sud>/Dnajc5<tm1Sud> PMID:15091340
- Dnajc5g (DnaJ heat shock protein family (Hsp40) member C5 gamma): Dnajc5g<tm1.1(KOMP)Vlcg>/Dnajc5g<tm1.1(KOMP)Vlcg>
- Dnase1l2: Dnase1l2<tm1(KOMP)Wtsi>/Dnase1l2<tm1(KOMP)Wtsi> PMID:23870131; Dnase1l2<tm1.1(KOMP)Wtsi>/Dnase1l2<tm1.1(KOMP)Wtsi>
- Dnd1: Dnd1<em1(IMPC)Bay>/Dnd1<em1(IMPC)Bay>
- Dnm2 (dynamin 2): Dnm2<tm4.1Ics>/Dnm2<+> PMID:32809972
- Dpf1 (double PHD fingers 1): Dpf1<tm1.1(KOMP)Vlcg>/Dpf1<tm1.1(KOMP)Vlcg>
- Dpf3: Dpf3<em1(IMPC)J>/Dpf3<em1(IMPC)J>
- Drc7: Drc7<em1(IMPC)J>/Drc7<em1(IMPC)J>
- Dtl: Dtl<tm1b(EUCOMM)Wtsi>/Dtl<+>
- Dtna: Dtna<tm1Jrs>/Dtna<tm1Jrs> PMID:16540561
- Dtnbp1: Dtnbp1<tm1b(EUCOMM)Hmgu>/Dtnbp1<tm1b(EUCOMM)Hmgu>
- Duox2: Duox2<em1(IMPC)Mbp>/Duox2<em1(IMPC)Mbp>
- Duoxa2: Duoxa2<tm1b(KOMP)Wtsi>/Duoxa2<tm1b(KOMP)Wtsi>
- Dusp15: Dusp15<em1(IMPC)J>/Dusp15<em1(IMPC)J>
- Dusp3: Dusp3<tm1b(KOMP)Wtsi>/Dusp3<tm1b(KOMP)Wtsi>
- Dusp8: Dusp8<em1(IMPC)Mbp>/Dusp8<em1(IMPC)Mbp>
- Dync1h1: Dync1h1<Cra1>/Dync1h1<+> PMID:12730604; Dync1h1<tm1.1Sjki>/Dync1h1<+> PMID:29379136
- Ect2: Ect2<tm1b(EUCOMM)Wtsi>/Ect2<+>
- Eef1a2: Eef1a2<em#Abb>/Eef1a2<+> PMID:32160274
- Eef1b2: Eef1b2<em1(IMPC)J>/Eef1b2<em1(IMPC)J>
- Efcab6: Efcab6<tm1.1(KOMP)Vlcg>/Efcab6<tm1.1(KOMP)Vlcg>
- Efna5: Efna5<tm1b(EUCOMM)Wtsi>/Efna5<tm1b(EUCOMM)Wtsi>
- Eftud2: Eftud2<tm1b(KOMP)Wtsi>/Eftud2<+>
- Eif2b5: Eif2b5<tm1.1Vdk>/Eif2b5<tm1.1Vdk> PMID:26974157; Eif2b5<tm1.1Sidr>/Eif2b5<tm1.1Sidr> PMID:30624206
- Elavl4: Elavl4<em1(IMPC)H>/Elavl4<em1(IMPC)H>
- Elfn1: Elfn1<tm1(KOMP)Vlcg>/Elfn1<tm1(KOMP)Vlcg> PMID:24312227
- Elmod1: Elmod1<tm1b(EUCOMM)Hmgu>/Elmod1<tm1b(EUCOMM)Hmgu>; Elmod1<tm1a(EUCOMM)Hmgu>/Elmod1<tm1a(EUCOMM)Hmgu>
- Elp2: Elp2<em2Bjw>/Elp2<em2Bjw> PMID:33976153; Elp2<em2Bjw>/Elp2<em3Bjw> PMID:33976153
- Elp6: Elp6<em1(IMPC)J>/Elp6<+>
- Emilin2: Emilin2<em1(IMPC)J>/Emilin2<em1(IMPC)J>
- Emx1: Emx1<tm1.1(KOMP)Vlcg>/Emx1<tm1.1(KOMP)Vlcg>
- Enox1: Enox1<tm1.1(KOMP)Vlcg>/Enox1<+>
- Epb41l1: Epb41l1<tm1b(EUCOMM)Wtsi>/Epb41l1<tm1b(EUCOMM)Wtsi>
- Epb41l4a: Epb41l4a<tm1b(KOMP)Mbp>/Epb41l4a<tm1b(KOMP)Mbp>
- Epha4: Epha4<rb>/Epha4<rb>; Epha4<rb-2J>/Epha4<rb-2J>
- Epm2a: Epm2a<tm1Kzy>/Epm2a<tm1Kzy> PMID:12019206
- Ercc4: Ercc4<em1(IMPC)J>/Ercc4<+>
- Ergic1: Ergic1<em1(IMPC)J>/Ergic1<+>
- Evc2: Evc2<em1(IMPC)Mbp>/Evc2<em1(IMPC)Mbp>
- Exoc3l2: Exoc3l2<em1(IMPC)J>/Exoc3l2<+>
- Eya3: Eya3<Gt(W096D02)Wrst>/Eya3<Gt(W096D02)Wrst> PMID:19102749
- Fa2h: Fa2h<em1(IMPC)Mbp>/Fa2h<em1(IMPC)Mbp>
- Fam114a1: Fam114a1<em1(IMPC)J>/Fam114a1<em1(IMPC)J>
- Fam222a: Fam222a<em1(IMPC)J>/Fam222a<em1(IMPC)J>
- Fars2: Fars2<em1(IMPC)J>/Fars2<+>
- Fbn2: Fbn2<fp>/Fbn2<fp> PMID:20161761; Fbn2<mz>/Fbn2<mz> PMID:20161761; Fbn2<fp>/Fbn2<mz> PMID:20161761; 1 more
- Fbxo22: Fbxo22<tm1b(EUCOMM)Wtsi>/Fbxo22<tm1b(EUCOMM)Wtsi>
- Fbxo36 (F-box protein 36): Fbxo36<tm1b(KOMP)Wtsi>/Fbxo36<tm1b(KOMP)Wtsi>
- Fbxo41: Fbxo41<tm1.1(KOMP)Vlcg>/Fbxo41<tm1.1(KOMP)Vlcg>
- Fbxo44: Fbxo44<tm1b(KOMP)Wtsi>/Fbxo44<tm1b(KOMP)Wtsi>
- Fgd4: Fgd4<tm1.1Ics>/Fgd4<tm1.1Ics> PMID:23171661
- Fgf10: Fgf10<tm1b(EUCOMM)Wtsi>/Fgf10<+>
- Fgf14: Fgf14<tm1Dor>/Fgf14<tm1Dor> PMID:12123606; Fgf14<tm1Dor>/Fgf14<tm1Dor> PMID:17678857; Fgf14<em1(IMPC)Ccpcz>/Fgf14<em1(IMPC)Ccpcz>
- Fgf4: Fgf4<em1(IMPC)H>/Fgf4<+>
- Fhl1: Fhl1<tm1.1Mihi>/Y PMID:25274776
- Flnc (filamin C, gamma): Flnc<tm1.1Rsdf>/Flnc<+> PMID:26472074
- Fmr1: Fmr1<tm2Cgr>/Y PMID:15876460
- Fndc9: Fndc9<tm1.1(KOMP)Vlcg>/Fndc9<tm1.1(KOMP)Vlcg>
- Fnip1: Fnip1<em1(IMPC)Ccpcz>/Fnip1<em1(IMPC)Ccpcz>
- Foxb1: Foxb1<tm1Sli>/Foxb1<tm1Sli> PMID:9136764
- Foxk2: Foxk2<em1(IMPC)J>/Foxk2<em1(IMPC)J>
- Frmd5: Frmd5<tm1a(EUCOMM)Hmgu>/Frmd5<tm1a(EUCOMM)Hmgu>
- Frmpd1: Frmpd1<em1(IMPC)J>/Frmpd1<em1(IMPC)J>
- Frrs1l (ferric-chelate reductase 1 like): Frrs1l<tm1b(EUCOMM)Hmgu>/Frrs1l<tm1b(EUCOMM)Hmgu> PMID:30692144
- Fuca1: Fuca1<tm1Tlub>/Fuca1<tm1Tlub> PMID:27491075
- Fxr1 (FMR1 autosomal homolog 1): Fxr1<tm1Dln>/Fxr1<tm1Dln> PMID:15128702
- Fzd3: Fzd3<tm1b(EUCOMM)Hmgu>/Fzd3<+>
- Gaa: Gaa<tm1Rabn>/Gaa<tm1Rabn> PMID:9668092
- Galnt17: Galnt17<tm1.1(KOMP)Vlcg>/Galnt17<tm1.1(KOMP)Vlcg>
- Gamt: Gamt<tm1Isb>/Gamt<tm1Isb> PMID:15028668
- Gars1: Gars1<C201R>/Gars1<+> PMID:19470612; Gars1<em1Rwb>/Gars1<em2Rwb> PMID:31557132
- Gas7: Gas7<tm1Slch>/Gas7<tm1Slch> PMID:22662195; Gas7<em1(IMPC)J>/Gas7<em1(IMPC)J>
- Gatm: Gatm<tm1b(KOMP)Wtsi>/Gatm<tm1b(KOMP)Wtsi>
- Gbe1: Gbe1<tm2.1Hoa>/Gbe1<tm2.1Hoa> PMID:26385640
- Gdf5 (growth differentiation factor 5): Gdf5<em1(IMPC)Bay>/Gdf5<em1(IMPC)Bay>
- Gena200: Gena200/Gena200<+>
- Gh: Gh<tm1.1(KOMP)Vlcg>/Gh<tm1.1(KOMP)Vlcg>
- Ghitm: Ghitm<em1Ltk>/Ghitm<em1Ltk> PMID:35715207
- Ghrh: Ghrh<tm1b(EUCOMM)Wtsi>/Ghrh<tm1b(EUCOMM)Wtsi>
- Gjd4: Gjd4<tm1.1(KOMP)Vlcg>/Gjd4<tm1.1(KOMP)Vlcg>
- Gnao1: Gnao1<em1Rneu>/Gnao1<+> PMID:30682176; Gnao1<tm2Rneu>/Gnao1<+> PMID:30682176
- Gnb2: Gnb2<em1(IMPC)J>/Gnb2<em1(IMPC)J>
- Golga5: Golga5<tm1b(KOMP)Wtsi>/Golga5<tm1b(KOMP)Wtsi>
- Gpc4: Gpc4<tm2b(EUCOMM)Wtsi>/Gpc4<tm2b(EUCOMM)Wtsi>
- Gpr152: Gpr152<tm1b(EUCOMM)Wtsi>/Gpr152<tm1b(EUCOMM)Wtsi>
- Gpr153: Gpr153<em1(IMPC)J>/Gpr153<em1(IMPC)J>
- Gpr88: Gpr88<tm1.1(cre/GFP)Rpa>/Gpr88<tm1.1(cre/GFP)Rpa> PMID:23064379
- Greb1: Greb1<tm1b(KOMP)Wtsi>/Greb1<tm1b(KOMP)Wtsi>
- Gria2: Gria2<tm1Rod>/Gria2<tm1Rod> PMID:16042312; Gria2<tm1Lex>/Gria2<tm1Lex>; Gria2<em1(IMPC)H>/Gria2<+>
- Gria4: Gria4<tm1Yfkk>/Gria4<tm1Yfkk> PMID:20662939
- Gsg1l: Gsg1l<em1(IMPC)Mbp>/Gsg1l<em1(IMPC)Mbp>
- Gt(ROSA)26Sor: Gt(ROSA)26Sor<tm1(H1/tetO-RNAi:Fxn)Dhg>/Gt(ROSA)26Sor<+> PMID:29257745
- Gtf2ird1: Gtf2ird1<Tg(Alb1-Myc)166.8Sst>/Gtf2ird1<Tg(Alb1-Myc)166.8Sst> PMID:22652393
- Hars2: Hars2<em1(IMPC)J>/Hars2<+>
- Hc: Hc<tm1b(EUCOMM)Wtsi>/Hc<tm1b(EUCOMM)Wtsi>
- Hcrt: Hcrt<tm1.1(KOMP)Vlcg>/Hcrt<tm1.1(KOMP)Vlcg>
- Hdgfl3: Hdgfl3<em1(IMPC)Tcp>/Hdgfl3<em1(IMPC)Tcp>
- Hectd3: Hectd3<tm1(NCOM)Cmhd>/Hectd3<tm1(NCOM)Cmhd>
- Hmgn3: Hmgn3<tm1.2Mbus>/Hmgn3<tm1.2Mbus> PMID:23620591
- Hnrnph2: Hnrnph2<em2Jpat>/Y PMID:37463454; Hnrnph2<em1Jpat>/Y PMID:37463454
- Hottip: Hottip<tm1Vlcg>/Hottip<tm1Vlcg> PMID:25909911
- Hprt1: Hprt1<tm1(MAPT)Dph>/Y PMID:27297240
- Hspb8 (heat shock protein family B (small) member 8): Hspb8<tm1Vti>/Hspb8<tm1Vti> PMID:28780615
- Htr1b: Htr1b<tm1.1(KOMP)Vlcg>/Htr1b<+>
- Htr1d: Htr1d<tm1.1(KOMP)Vlcg>/Htr1d<tm1.1(KOMP)Vlcg>
- Htr2c: Htr2c<tm1.1Eme>/Y PMID:20394819
- Htr3b: Htr3b<tm1.1(KOMP)Vlcg>/Htr3b<+>
- Htra2: Htra2<tm1.2Hohj>/Htra2<tm1.2Hohj> PMID:25531304
- Htt: Htt<tm5Detl>/Htt<+> PMID:28927719
- Idi1: Idi1<tm1b(EUCOMM)Hmgu>/Idi1<+>
- Idua: Idua<em1(IMPC)Hmgu>/Idua<em1(IMPC)Hmgu>
- Ier5: Ier5<em1(IMPC)Kmpc>/Ier5<em1(IMPC)Kmpc>
- Ift81: Ift81<tm1b(EUCOMM)Wtsi>/Ift81<+>
- Ighmbp2 (immunoglobulin mu DNA binding protein 2): Ighmbp2<nmd-2J>/Ighmbp2<nmd-2J> PMID:15069027; Ighmbp2<em1Cx>/Ighmbp2<em1Cx> PMID:36413117; Ighmbp2<em5Cx>/Ighmbp2<em5Cx> PMID:36413117
- Il17ra: Il17ra<em1(IMPC)Mbp>/Il17ra<em1(IMPC)Mbp>
- Ipo8: Ipo8<tm1.1(KOMP)Vlcg>/Ipo8<tm1.1(KOMP)Vlcg>
- Iqch (IQ motif containing H): Iqch<em1(IMPC)J>/Iqch<em1(IMPC)J>
- Iqsec2: Iqsec2<em1Csbg>/Iqsec2<+> PMID:31439632
- Ireb2: Ireb2<tm1Roua>/Ireb2<tm1Roua> PMID:11175792
- Kbtbd7: Kbtbd7<tm1.1(KOMP)Vlcg>/Kbtbd7<tm1.1(KOMP)Vlcg>
- Kcna2: Kcna2<Pgu>/Kcna2<Pgu> PMID:20696761; Kcna2<Pgu>/Kcna2<+> PMID:20696761
- Kcnc3: Kcnc3<em1(IMPC)J>/Kcnc3<em1(IMPC)J>
- Kcnk16: Kcnk16<em1(IMPC)J>/Kcnk16<em1(IMPC)J>
- Kctd1: Kctd1<Mhdahst014>/Kctd1<+> PMID:28818080
- Kdm1a: Kdm1a<tm1(NCOM)Mfgc>/Kdm1a<+>
- Klb: Klb<em1(IMPC)J>/Klb<+>
- Klf4: Klf4<em1(IMPC)Kmpc>/Klf4<em1(IMPC)Kmpc>
- Klhl31: Klhl31<em1Eno>/Klhl31<em1Eno> PMID:28872460
- Krit1: Krit1<tm1.1(KOMP)Vlcg>/Krit1<+>
- Krt1 (keratin 1): Krt1<em1(IMPC)Ccpcz>/Krt1<em1(IMPC)Ccpcz>
- Krt2: Krt2<tm1b(KOMP)Wtsi>/Krt2<+>
- Krt25: Krt25<em1(IMPC)J>/Krt25<em1(IMPC)J>
- Ky: Ky<em1(IMPC)J>/Ky<em1(IMPC)J>
- L1cam: L1cam<tm1Mtei>/Y PMID:9354804
- Large1: Large1<vls>/Large1<vls> PMID:16111892
- Lats1: Lats1<em1(IMPC)H>/Lats1<+>
- Lbr: Lbr<em1(IMPC)Tcp>/Lbr<em1(IMPC)Tcp>
- Lep: Lep<tm1b(EUCOMM)Hmgu>/Lep<tm1b(EUCOMM)Hmgu>
- Limch1: Limch1<em1Coop>/Limch1<em1Coop> PMID:36977593
- Limd1: Limd1<em1(IMPC)H>/Limd1<em1(IMPC)H>
- Litchi: Litchi<em1Jnch>/Litchi<em1Jnch> PMID:38433925
- Lmna: Lmna<tm1Stw>/Lmna<tm1Stw> PMID:10579712; Lmna<tm1.1Otin>/Lmna<tm1.1Otin> PMID:22030750; Lmna<Gt(S7-1F1)Sor>/Lmna<Gt(S7-1F1)Sor> PMID:21818413
- Lmod3: Lmod3<Tn(pb-Act-RFP)1.1Zhu>/Lmod3<Tn(pb-Act-RFP)1.1Zhu> PMID:26035871; Lmod3<em1(IMPC)Mbp>/Lmod3<em1(IMPC)Mbp>
- Lpar4: Lpar4<tm1.1(KOMP)Vlcg>/Y
- Lrrc3: Lrrc3<tm1b(EUCOMM)Hmgu>/Lrrc3<tm1b(EUCOMM)Hmgu>

Phenotype: decreased grip strength
reduced ability to grasp and hold objects, often measured as time spent hanging from an object or wire
Identifier: MP:0010053
Synonyms: reduced grip strength
Parent terms: is a abnormal grip strength
